Organism: Gallus gallus
Source: Gene Ontology annotations
Aspect: biological process
Evidence codes: IEA electronic annotation

Genes annotated directly (2):
- BLM (Bloom syndrome RecQ like helicase): involved in, IEA
- RAD51 (RAD51 recombinase): involved in, IEA

GO term: cellular response to camptothecin
Any process that results in a change in state or activity of a cell (in terms of movement, secretion, enzyme production, gene expression, etc.) as a result of a camptothecin stimulus.
Identifier: GO:0072757
Synonyms: cellular response to CPT
Parent terms: is a cellular response to alkaloid; is a cellular response to alcohol; is a response to camptothecin
